Organism: Homo sapiens
Source: Harmonizome
Gene-disease associations curated from genetic association studies

pollen-induced allergic rhinitis: HLA-DQB1
  disease cluster belonging to disease group immune (Genetic Association Database)
alzheimer disease; alzheimer's disease; neurodegenerative diseases: TGFB1
  disease cluster belonging to disease group neurological (Genetic Association Database)
kidney dysfunction: ABCB1, EDN1, NOS3, SERPINE1
  disease cluster belonging to disease group renal (Genetic Association Database)
hearing loss, unilateral: FOXI1, KCNJ10, SLC26A4
brain injuries; intracranial hypertension: APOE
  disease cluster belonging to disease group cardiovascular (Genetic Association Database)
increased development of adult t-cell leukemia/lymphoma: IL10, KDM5D, TNF
  disease cluster belonging to disease group cancer (Genetic Association Database)
breast neoplasms; mammary neoplasms; melanoma; ovarian neoplasm; ovarian neoplasms; uveal neoplasms: BRCA1, BRCA2, CDK4, CDKN2A
  disease cluster belonging to disease group cancer (Genetic Association Database)
schizophrenia ; depression: CACNA1C
  disease cluster belonging to disease group psych (Genetic Association Database)
atrial septal defects; death, sudden; heart septal defects, atrial; isolated noncompaction of the ventricular myocardium; syncope: NKX2-5
  disease cluster belonging to disease group cardiovascular (Genetic Association Database)
apoplexy; brain ischemia; cerebral hemorrhage; cerebral hemorrhages; hypertension; stroke: ESR1
  disease cluster belonging to disease group cardiovascular (Genetic Association Database)
dyspepsia in helicobacter pylori-infected japanese individuals: CYBA
  disease cluster belonging to disease group infection (Genetic Association Database)
cell transformation, viral; nasopharyngeal neoplasms; uterine cervical neoplasms: CCND1
  disease cluster belonging to disease group cancer (Genetic Association Database)
protein s deficiency; thrombophilia: F2, F5
  disease cluster belonging to disease group unknown (Genetic Association Database)
hypertension, pulmonary; thromboembolism; venous thrombosis: HLA-A, HLA-B, HLA-DPB1, HLA-DRB1, NFKBIL1
  disease cluster belonging to disease group cardiovascular (Genetic Association Database)
occlusive artery disease and deep vein thrombosis: SERPINE1
  disease cluster belonging to disease group cardiovascular (Genetic Association Database)
coronary artery disease; insulin resistance; myocardial infarction: COL1A1
  disease cluster belonging to disease group cardiovascular (Genetic Association Database)
pulmonary embolism; pulmonary embolisms; thrombophilia: F2, F5, MTHFR
  disease cluster belonging to disease group cardiovascular (Genetic Association Database)
dna damage; macular degeneration: OGG1
  disease cluster belonging to disease group vision (Genetic Association Database)
acute coronary syndrome; myocardial infarction: TUBB1
  disease cluster belonging to disease group cardiovascular (Genetic Association Database)
birth weight; diabetes mellitus, type 1: HLA-A, HLA-B, HLA-DQA1, HLA-DQB1, HLA-DRB1
  disease cluster belonging to disease group unknown (Genetic Association Database)
dementia; als/amyotrophic lateral sclerosis: MAPT
  disease cluster belonging to disease group psych (Genetic Association Database)
polycyclic aromatic hydrocarbon-dna adduct levels: GSTM1
  disease cluster belonging to disease group other (Genetic Association Database)
thanatophoric dysplasia: FGFR3
  An osteochondrodysplasia that results_in short arms and legs with excess folds of skin. (Human Disease Ontology, DOID_13481)
chromosome aberrations; chromosome abnormality; klinefelter syndrome; klinefelter's syndrome: AR
  disease cluster belonging to disease group unknown (Genetic Association Database)
crohn's: ATG16L1, CCNY, PTPN2
  disease cluster belonging to disease group immune (Genetic Association Database)
cerebral hemorrhage; intracranial arteriovenous malformations: IL1B
  disease cluster belonging to disease group cardiovascular (Genetic Association Database)
blood pressure, arterial; adiponectin: ADIPOQ
  disease cluster belonging to disease group cardiovascular (Genetic Association Database)
urinary infection: VDR
  disease cluster belonging to disease group infection (Genetic Association Database)
asthma. total serum ige: AICDA
  disease cluster belonging to disease group immune (Genetic Association Database)
familial hypertension of early onset.: AGT
  disease cluster belonging to disease group cardiovascular (Genetic Association Database)

Collection: GAD Gene-Disease Associations
